Gene list: grk2
Species: Homo sapiens
Database: Harmonizome dataset GeneRIF Biological Term Annotations
Set type: biological term
Association: gene-biological term associations from literature-supported statements describing functions of genes
Measurement: association by literature curation

Genes (57):
- GRM5 (glutamate metabotropic receptor 5)
- ARRB1 (arrestin beta 1)
- GRK6 (G protein-coupled receptor kinase 6)
- CHRM1 (cholinergic receptor muscarinic 1)
- RPLP2 (ribosomal protein lateral stalk subunit P2)
- GPRASP1 (G protein-coupled receptor associated sorting protein 1)
- ADRB2 (adrenoceptor beta 2)
- KISS1R (KISS1 receptor)
- RALA (RAS like proto-oncogene A)
- OPRD1 (opioid receptor delta 1)
- DRD2 (dopamine receptor D2)
- EGF (epidermal growth factor)
- CCL4 (C-C motif chemokine ligand 4)
- AGTR1 (angiotensin II receptor type 1)
- GNAI1 (G protein subunit alpha i1)
- MAPK3 (mitogen-activated protein kinase 3)
- GNAQ (G protein subunit alpha q)
- CCNB1 (cyclin B1)
- RALB (RAS like proto-oncogene B)
- GRK4 (G protein-coupled receptor kinase 4)
- HRH2 (histamine receptor H2)
- PEBP1 (phosphatidylethanolamine binding protein 1)
- MAPK1 (mitogen-activated protein kinase 1)
- OPRM1 (opioid receptor mu 1)
- NPFFR2 (neuropeptide FF receptor 2)
- GNA11 (G protein subunit alpha 11)
- KCNIP3 (potassium voltage-gated channel interacting protein 3)
- PDGFRB (platelet derived growth factor receptor beta)
- GRM1 (glutamate metabotropic receptor 1)
- HSP90AA1 (heat shock protein 90 alpha family class A member 1)
- SNCA (synuclein alpha)
- HCAR2 (hydroxycarboxylic acid receptor 2)
- IGF1 (insulin like growth factor 1)
- MDM2 (MDM2 proto-oncogene)
- CHRM3 (cholinergic receptor muscarinic 3)
- LPAR1 (lysophosphatidic acid receptor 1)
- CHRM2 (cholinergic receptor muscarinic 2)
- IGF1R (insulin like growth factor 1 receptor)
- ARR3 (arrestin 3)
- DRD1 (dopamine receptor D1)
- ADRA2A (adrenoceptor alpha 2A)
- SMO (smoothened, frizzled class receptor)
- HTR4 (5-hydroxytryptamine receptor 4)
- ARRB2 (arrestin beta 2)
- GLP1R (glucagon like peptide 1 receptor)
- HDAC6 (histone deacetylase 6)
- HRH1 (histamine receptor H1)
- MC1R (melanocortin 1 receptor)
- CCNA2 (cyclin A2)
- EGFR (epidermal growth factor receptor)
- PLEK (pleckstrin)
- MIF (macrophage migration inhibitory factor)
- GRK2 (G protein-coupled receptor kinase 2)
- PROKR2 (prokineticin receptor 2)
- GRK5 (G protein-coupled receptor kinase 5)
- EZR (ezrin)
- MAPK14 (mitogen-activated protein kinase 14)
